Relations of Homo sapiens OPRPN in MSigDB transcription factor motif sets, through Pathway Commons

OPRPN has its expression controlled by STAT5B.